Organism: Aspergillus nidulans FGSC A4
Source: Gene Ontology annotations
Aspect: biological process
Evidence codes: IBA biological aspect of ancestor

Genes annotated directly (1):
- mmm1 (ERMES complex subunit MMM1): involved in, IBA

GO term: aminophospholipid transport
The directed movement of aminophospholipids into, out of or within a cell, or between cells, by means of some agent such as a transporter or pore. Aminophospholipids contain phosphoric acid as a mono- or diester and an amino (NH2) group.
Identifier: GO:0015917
Parent terms: is a phospholipid transport; is a nitrogen compound transport
